ZBED3 (zinc finger BED-type containing 3)
Homo sapiens, ChEA3 tissue library, lung

Content: genes co-expressed with the factor in samples of this tissue

Co-expressed genes (300):
ATF7, SELENON, TAF1, TRIL, CNOT6, ADCY6, PRDM11, PCBP2, RP11-74C1.2, GFOD3P, FBN3, RP11-903H12.5, MYRF, SMO, HID1, AMMECR1L, ZNRF3, SMARCD3, ZNF536, NCOA6, KCNJ10, CHRM1, C1orf94, AC240274.1, RNF2P1,
PAPOLB, CLGN, AP000357.4, ZNF618, RPS4XP3, UBE2M, RAB11FIP2, ZNF605, RAVER2, CICP16, SFPQ, ZNF664, CALCB, HNRNPA3, TARDBP, ZSWIM8, ACSS3, GATA6, CABLES2, ZNF608, CREBBP, PHC1, FOXA2, SEC63, HNRNPA1,
TLE2, ENHO, RP11-384K6.6, INTS3, AGAP5, LA16C-60H5.7, BEND7, VGLL4, RP11-392E22.5, ATN1, DCDC2, MBD3, FOXP4, DTX4, BAMBI, SEMA4G, CHD3, RP11-403F21.4, USP3, ZRANB1, C1RL, GHRL, PDPK2P, RP11-435I10.4, CDK3,
ANKRD6, TAF5L, ZNF503, CYP4F35P, SNX18P26, MTARC2, BCRP3, SALL2, RBP5, ADH1A, SEC16B, UGT2B7, HOXA7, UBP1, RIMKLA, CHRFAM7A, DRICH1, RP11-266K4.1, PBX2, AQP2, EIF3A, ALDH3B1, CCM2L, PTPN21, IRF2BP2,
RP1-37E16.12, IMPA1P1, NTPCR, SLC22A5, LIMD1, RP11-106M3.2, GRAMD1A, ARHGEF11, TMEM238L, PPP1R9B, NCAPGP2, RP11-123K3.4, ATG4A, RAI2, RP11-133K1.1, RP11-506K19.1, TRABD2B, ZNF512, NKD1, C1orf115, CACFD1, NEURL4, RP11-250H24.2, PRKAG2, SEMA6A,
SLC25A23, ACR, RP11-182J1.14, HNRNPUL2, AC213203.1, MAN2A2, R3HDM2, KCTD15, FOXS1, OR7E101P, OR5BA1P, CSAD, CCL27, YY2, C22orf31, SHTN1, COBL, RP11-113C12.4, LRRC37BP1, SORBS3, RP11-551L14.8, MLEC, RP11-496I2.5, NR2F2, KRTAP5-10,
BMS1P3, FUS, RP11-690I21.3, CICP14, UGT2B27P, SMIM10L2B, ADO, COL2A1, NAA60, MLLT10, OR8T1P, AC027682.1, POM121, AC004381.8, TRIM24, ANKFN1, CYP2G1P, PHF2, RP11-40A7.2, UGT2B10, ZNF423, TCEAL4, AGAP13P, RP11-141C7.2, PDE8B,
AGAP4, PDPR, RP11-522B15.6, RP11-1280N14.3, CADM3, SPECC1L, TET3, DCHS1, NDRG2, GLIS2, CPSF1P1, LIMCH1, ANKHD1-EIF4EBP3, VANGL2, SRRM2, FXYD6-FXYD2, STOX2, SMIM10L2A, AC073464.7, PHF10, PFN1P3, DNAAF4, POU2AF3, IRX1, CRAMP1,
RHOXF1P1, ANKFY1, NEO1, AGAP10P, UBE2L2, OR2A42, GOLGA8M, HSD3BP5, SHISA6, PLD4, YAP1, ARSL, RAB40A, CLDN34, AGAP6, RP11-274B21.2, SAPCD1, KRTAP5-2, RP11-795F19.5, C14orf180, RP11-723O4.3, ULK4P3, PFN1P8, OR10AB1P, EPB41L2,
AC144568.4, GSTA4, ZFP92, NUP210P3, PITPNA, CR848007.2, OR5BK1P, RP11-508N22.9, AC018804.6, OR5E1P, OR5BT1P, PRSS51, TDH, CTDNEP1, SHANK2, RP1-172H20.4, ANKRD20A17P, VASH1, TRIM26BP, AL450992.6, GRIFIN, XX-FW81066F1.2, CYP4F25P, CYP4A26P, RP13-210D15.4,
SREK1, DEFB109B, FGFR4, LINC02881, RP11-702H23.2, RP11-481L19.3, BTNL10P, RP11-481L19.2, GOLGA6L5P, RP11-382B18.5, RP11-848G14.2, PIK3C2B, ZMIZ1, RP11-402G3.5, RP11-157L3.6, BCRP1, HCG22, PRDM16, PDZK1P1, RP11-248C1.3, AC009120.3, PATL1, RP11-741G21.1, CAPN3, ENPP7P5,
MED28P8, RP11-727A23.8, F11, AC131097.4, RP11-131M6.1, SPRING1, C5orf24, GOLGA8G, CTD-2649C14.1, ULK4P2, DAPK1, HNRNPU, RP11-211N8.3, EIF4ENIF1, EBF4, PGBD4P3, RBPMS, CDRT15, ENPP7P7, RP11-84A14.6, RP11-576N17.3, OR6E1P, PLGLA, RP13-228J13.10, KIAA0040
